GO term: retinoic acid 4-hydroxylase activity
Species: Mus musculus
Database: Gene Ontology annotations
Description: Catalysis of the conversion of retinoic acid to 4-hydroxy-retinoic acid.
Identifier: GO:0008401
Parent terms: is a monooxygenase activity; is a oxidoreductase activity, acting on paired donors, with incorporation or reduction of molecular oxygen
Child terms with annotated genes: all-trans retinoic acid 4-hydrolase activity (1)
Aspect: molecular function
Evidence codes: IDA direct assay; IEA electronic annotation; ISO sequence orthology; ISS sequence or structural similarity

Genes annotated directly (5):
- Cyp2w1 (cytochrome P450, family 2, subfamily w, polypeptide 1): enables, ISS; IEA; ISO
- Cyp2c55 (cytochrome P450, family 2, subfamily c, polypeptide 55): enables, IEA; ISO
- Cyp26b1 (cytochrome P450, family 26, subfamily b, polypeptide 1): enables, ISO; IEA
- Cyp26c1 (cytochrome P450, family 26, subfamily c, polypeptide 1): enables, IEA; ISO
- Cyp26a1 (cytochrome P450, family 26, subfamily a, polypeptide 1): enables, IDA PMID:9250660; IDA (part of retinoic acid catabolic process) PMID:9250660; IDA PMID:9442090; IEA; 1 more

Genes annotated directly: enables, ISO (19):
- Cyp2c29 (cytochrome P450, family 2, subfamily c, polypeptide 29)
- Cyp2c37 (cytochrome P450, family 2. subfamily c, polypeptide 37)
- Cyp2c38 (cytochrome P450, family 2, subfamily c, polypeptide 38)
- Cyp2c39 (cytochrome P450, family 2, subfamily c, polypeptide 39)
- Cyp2c40 (cytochrome P450, family 2, subfamily c, polypeptide 40)
- Cyp2c50 (cytochrome P450, family 2, subfamily c, polypeptide 50)
- Cyp2c54 (cytochrome P450, family 2, subfamily c, polypeptide 54)
- Cyp2c65 (cytochrome P450, family 2, subfamily c, polypeptide 65)
- Cyp2c66 (cytochrome P450, family 2, subfamily c, polypeptide 66)
- Cyp2c67 (cytochrome P450, family 2, subfamily c, polypeptide 67)
- Cyp2c68 (cytochrome P450, family 2, subfamily c, polypeptide 68)
- Cyp2c69 (cytochrome P450, family 2, subfamily c, polypeptide 69)
- Cyp3a11 (cytochrome P450, family 3, subfamily a, polypeptide 11)
- Cyp3a13 (cytochrome P450, family 3, subfamily a, polypeptide 13)
- Cyp3a16 (cytochrome P450, family 3, subfamily a, polypeptide 16)
- Cyp3a25 (cytochrome P450, family 3, subfamily a, polypeptide 25)
- Cyp3a41a (cytochrome P450, family 3, subfamily a, polypeptide 41A)
- Cyp3a44 (cytochrome P450, family 3, subfamily a, polypeptide 44)
- Cyp3a59 (cytochrome P450, family 3, subfamily a, polypeptide 59)
